# Normal pressure hydrocephalus

Organism: Homo sapiens
Source: Human Phenotype Ontology gene annotations

A form of hydrocephalus characterized by enlarged cerebral ventricles and normal cerebrospinal fluid (CSF) pressure upon lumbar puncture.

Genes with this phenotype in their diseases (6):
- TUBB3 (tubulin beta 3 class III): Cortical dysgenesis with pontocerebellar hypoplasia due to TUBB3 mutation (ORPHA:300570, occasional)
- ERCC6 (ERCC excision repair 6, chromatin remodeling factor): Cockayne syndrome type 2 (OMIM:133540)
- CFAP43 (cilia and flagella associated protein 43): normal pressure hydrocephalus (OMIM:236690)
- SCN4A (sodium voltage-gated channel alpha subunit 4): congenital myopathy 22A, classic (OMIM:620351, 1/1)
- SPIN4 (spindlin family member 4): Lui-Jee-Baron syndrome (OMIM:301114, 1/1)
- ERCC8 (ERCC excision repair 8, CSA ubiquitin ligase complex subunit): Cockayne syndrome type 1 (OMIM:216400)

Identifier: HP:0002343
Synonyms: Normal-pressure hydrocephalus
Parent terms: is a Hydrocephalus
